Organism: Homo sapiens
Source: Rat Genome Database disease ontology annotations
Evidence codes: IAGP association of genotype and phenotype

Genes annotated directly (4):
- ATP8B1 (ATPase phospholipid transporting 8B1): IAGP from ClinVar; IAGP from ClinVar PMID:10323248; IAGP from ClinVar PMID:15239083; 2 more
- ABCB11 (ATP binding cassette subfamily B member 11): IAGP from ClinVar PMID:18395098; IAGP from ClinVar PMID:25741868
- ABCB4 (ATP binding cassette subfamily B member 4): IAGP from ClinVar; IAGP from ClinVar PMID:11313316; IAGP from ClinVar PMID:15077010; 3 more
- LSR (lipolysis stimulated lipoprotein receptor): IAGP from ClinVar PMID:15265030

Further genes annotated to more specific terms (10):
USP53 MYO5B KIF12 ZFYVE19 VPS33B NR1H4 SEMA7A SLC51A PSKH1 TJP2

Disease: progressive familial intrahepatic cholestasis
An intrahepatic cholestasis characterized by early onset of chronic unremitting cholestasis of hepatocellular origin that progresses to hepatic fibrosis, cirrhosis, and end-stage liver disease before adulthood.
Identifier: DOID:0070221
Synonyms: PFIC
Parent terms: is a intrahepatic cholestasis; is a genetic disease
Child terms with annotated genes: progressive familial intrahepatic cholestasis 2 (1); progressive familial intrahepatic cholestasis 3 (3); progressive familial intrahepatic cholestasis 4 (2); progressive familial intrahepatic cholestasis 5 (1); progressive familial intrahepatic cholestasis 1 (3); Progressive Familial Intrahepatic Cholestasis 12 (1); Progressive Familial Intrahepatic Cholestasis 9 (1); Progressive Familial Intrahepatic Cholestasis 7 (1); Progressive Familial Intrahepatic Cholestasis 6 (1); Progressive Familial Intrahepatic Cholestasis 8 (1); Progressive Familial Intrahepatic Cholestasis 10 (1); Progressive Familial Intrahepatic Cholestasis 11 (1); Progressive Familial Intrahepatic Cholestasis 13 (1)
